# RP11-286E11.1

Organism: Homo sapiens
Source: miEAA, NPInter mature

microRNAs (22):
- hsa-miR-372-3p
- hsa-miR-302e
- hsa-miR-665
- hsa-miR-106a-3p
- hsa-miR-520d-5p
- hsa-miR-373-3p
- hsa-miR-106b-3p
- hsa-miR-3139
- hsa-miR-1306-3p
- hsa-miR-302b-3p
- hsa-miR-520e-3p
- hsa-miR-93-3p
- hsa-miR-20b-3p
- hsa-miR-520b-3p
- hsa-miR-520a-5p
- hsa-miR-520c-3p
- hsa-miR-526b-3p
- hsa-miR-519d-3p
- hsa-miR-532-3p
- hsa-miR-212-5p
- hsa-miR-302a-3p
- hsa-miR-302d-3p
